Gene list: Main olfactory bulb, mitral layer
Species: Mus musculus
Database: Enrichr library Allen Brain Atlas
Set type: genes expressed above or below the brain average in a brain structure
Resource: http://www.brain-map.org/

Up-regulated or higher (301):
6430548M08Rik, Abcd3, Abl2, Ablim3, Acvr2b, Adamts19, Adamts5, Adcy8, Adra1a, Agbl5, Akap13, Alk, Alx3, Ampd2, Ankfn1, Ankrd23, Ankrd34c, Ankrd45, Ano4, Ano6, Apc, Apol6, Apold1, Art1, Bace2,
Bard1, C11ORF84, C11ORF96, C15ORF27, C1ORF234, Cacng5, Cand2, Capn6, Cask, Casp2, Ccdc134, Ccdc33, Ccdc57, Ccl11, Ccn2, Ccnl1, Ccr3, Cd300a, Cd300lg, Cdcp1, Cdh4, Cdhr1, Cdhr5, Cdkn1a, Cdkn1b,
Ceacam1, Cemip2, Chd1, Chml, Chsy1, Cimap1c, Cldn5, Cldn7, Cln6, Ccr4, Cnpy1, Col24a1, Cpa6, Cpne4, Crb1, Crhr1, Csdc2, Csn2, Ctbp2, Ctdsp1, CXORF23, CXORF66, Dact1, Dcx, Decr1,
Dennd2b, Deptor, Derl3, Hrh2, Dhx40, Disp3, Dkk4, Dll1, Dlx2, Dlx6, Dmrtc2, Dock10, Dpys, Ell3, Eomes, Fabp7, Fam135a, Fam184a, Fam20c, Fbln2, Fbxo30, Fgf8, Filip1l, Fn1, Fosb,
Foxf1, Frzb, Fstl5, Fzd5, Galnt4, Galntl6, Garin2, Gcnt1, Gdpd3, Gdpd4, Gjd2, Gli3, Gnai3, Gng4, Gp1ba, Gpr61, Gpsm1, Grip2, Hbp1, Hey2, Heyl, Hmgxb4, Hoxa10, Hspb3, Hycc1,
Idh2, Ift140, Igsf3, Il1b, Il1rn, Inhba, Inppl1, Insyn2a, Ipo13, Irf4, Itga6, Izumo1r, Jup, Kank3, Kcnb2, Kdm6a, Kdm6b, Kifc3, Kitl, Krt14, Lama3, Lancl3, Lgr4, Lgr5, Lgr6,
LHFP, Lhfpl3, Lix1, Lmnb2, Lonrf3, Lrch2, Lrp8, Lrrc55, Ltbp2, Ly86, Mageh1, Map3k1, Med11, Metap1d, Mitf, Mms19, Mtor, Mxd3, Nav1, Nherf4, Nlrp9b, Nmb, Nos2, Npffr2, Nphp1,
Npr1, Nrip3, Ntn3, Ntn4, Ntsr2, Nudt16, Or10p1, Or10w1, Osr2, Otop2, Otud6a, Pabpc5, Pacsin2, Patl1, Pax6, Pbx3, Pcbp3, Pcdh18, Pcdhga10, Pcdhga9, Pde1c, Pgap1, Phf2, Phf6, Pitpnm3,
Pknox1, Plekha1, Plekha2, Plin1, Plscr4, Plxna3, Ppfibp1, Ppm1j, Ppp3cc, Prim1, Prss36, Prss45, Prune2, Ptpro, Rac2, Rad17, Rasa2, Rasa4, Raver2, Rgr, Rhobtb3, Rsad2, Sack1b, Sall1, Sall3,
Sash1, Scamp2, Scgn, Scn10a, Scyl2, Sebox, Sec24c, Sema3a, Sema3c, Sema3d, Sema6a, Sema6c, Serinc5, Sertad4, Slc16a8, Slc22a3, Slc4a4, Slc9a9, SLCO1B3, Sntg2, Snx24, Sox4, Sp8, St6galnac3, Stxbp3,
Syk, Syt10, Syt6, Tab1, Taf12, Tbx2, Tbx21, Tbx6, Tent4b, Tfpi2, Th, Tjp1, Tm7sf3, Tmem168, Tmem229a, Tmem40, Tmod3, Tnfaip8, Tnpo1, Tnxb, TP53BP2, Trdn, Trim24, Trpm5, Tshz1,
Tspan15, Tspan4, Tssk4, Txnrd3, Uba7, Ube2e3, Vamp2, Vamp7, Vipr2, Vsig2, Wiz, Wnt3, Wnt5a, Xrcc3, Yes1, Zbtb12, Zbtb40, Zdhhc18, Zfp3, Zfp407, Zfp488, Zfp516, Zfp609, Zfp82, Zscan12,
Zswim6

Down-regulated or lower (300):
Dvl1, Slc72a1, Yju2, Cops6, Mcam, Dtnb, Cox7a2l, Ids, Esd, Klf7, Ptprcap, Atp8a2, Magee1, Herc2, Slit2, Gmfb, Specc1, Kazn, Spint2, Mrpl20, Alg2, Sfn, Dusp26, Npas1, Map2k4,
Clcn6, Rps11, Stmn4, Vapb, Anln, Tomm34, Klc2, Sst, Hsph1, Maea, Pafah1b1, Uchl1, Reep5, Stim1, Gnpat, Syngr2, Rpl26, Pcsk1n, Ccdc136, Cmtm4, Slc6a15, Oprl1, Ogfod1, B4galt3, Mrpl35,
Pex5l, Chl1, Resp18, Rpl37a, Kif22, Hpca, Mib2, Isca1, Eml2, H2az1, Gas6, Tprg1l, Kifc2, Ndufb2, Mfsd6, Pvalb, Rps8, Tppp3, Agrn, Ranbp1, Rpl4, Megf8, Trim32, Bcl2l2, Nsg1,
Rragb, Adgrl2, Pdcl3, Sin3b, Sec61g, Hmox2, Plscr3, Endod1, Pdp1, Hgsnat, Fbxo10, Omg, Gng2, Gabbr2, Pglyrp1, Dync1li2, Kidins220, Edf1, Mapk9, Gpr37, Rgs2, Stoml2, Cpeb2, Hspd1, Sult4a1,
Stmn3, St8sia3, FAM127C, Phf1, Mpp1, Dhrs1, Tmx2, ZNF483, ZNF358, Rab6b, Nit2, Lmtk3, Cdh7, Abhd14b, Flnb, Ankrd13d, Megf9, Rpl6, Glra2, Slc9a6, Fzr1, Enpp5, Spryd3, Poglut1, Olfm2,
Lonp2, Uhmk1, Tagln3, Pgm2l1, KIAA0930, Rph3a, Gramd1a, Trabd, Adam23, Rab27b, Epha8, Ephb2, Ncaph2, Ankrd24, Aff3, Sumo1, Cd99l2, Akr1e1, Terf2ip, Vdac3, Cabp7, Rps7, Psma6, Nap1l2, Etfa,
Flot2, Syt13, Mpnd, Htr1b, Cog7, Vti1b, Ssbp3, Slc39a14, Mrpl37, Emb, Arrdc3, Gps1, P4htm, Vat1l, Eef2, Bcap31, Smarca2, Pdk3, Pcdha7, Map4k2, Atg4b, Rps23, Trim3, Ywhah, Ecel1,
Tapt1, Sh2d5, Gsk3b, Tmem67, Oprk1, Pak3, Kif1a, Donson, Ola1, Cnr1, Tmeff1, E2f3, Gmppa, Bend6, Kndc1, Slc25a11, Timm8b, Asl, Tcea2, Ndufv2, Apbb1ip, Fam20b, Actr3, Guk1, Zdhhc20,
Sgk1, Klhdc10, Usp9x, Dbnl, Aurka, Rpl10, Frmd5, Alcam, Ndn, Ndufb8, Nmnat2, Stat5a, Armc9, Kcnab1, Kif5c, Pttg1, Ephb6, Npdc1, Hdac8, Itfg1, Fam98c, Calb1, Klhl26, Ssr1, Hdlbp,
Gprin3, Wnt9a, Nefl, Atp5if1, Cer1, Nipa1, Suclg1, P4hb, Sema4f, Ece2, Phyhip, Usp33, Chrna4, Tm2d3, Psmb1, Abca3, Syt2, LOC100129361, Hmx3, Actr10, Cr1l, Atp13a2, Hspbp1, Csrp1, Dop1b,
Rab9b, Nae1, Grin3a, RPS4Y1, Tspan6, Dip2a, Cenpw, Rps24, Ndufa2, Tro, Ran, Rps28, Akr7a5, Ndufs8, Rab24, Acsl1, Prox1, Scn4b, Rps6, Hspb8, Skp1, Mapk8ip2, Tor1aip2, Ubfd1, E2f6,
Nudc, Six3, Slc25a33, Fam135b, Slc1a6, Nudt11, Ndufa12, Eif2b1, Spock1, Ncoa7, Acot13, Slc35h1, Eif3g, C4ORF50, Hspb7, Slc30a9, Slc24a2, G3bp2, Tafa5, Zdbf2, Ephb1, Sucla2, Rbms3, Adam15, Hoxd9
